Organism: Mus musculus
Source: Mouse Genome Informatics, Mammalian Phenotype annotations of single-gene genotypes

Genes whose perturbation gives this phenotype (12):
- T (brachyury, T-box transcription factor T): T/T
- Glmn (glomulin, FKBP associated protein): Glmn<em1(IMPC)Bay>/Glmn<em1(IMPC)Bay>
- Crim1 (cysteine rich transmembrane BMP regulator 1): Crim1<tm1.1Dpen>/Crim1<tm1.1Dpen> PMID:22511315
- Lmx1a (LIM homeobox transcription factor 1 alpha): Lmx1a<dr-sst>/Lmx1a<dr-sst>
- Cep97 (centrosomal protein 97): Cep97<tm1.1(KOMP)Vlcg>/Cep97<tm1.1(KOMP)Vlcg>
- Frem1 (Fras1 related extracellular matrix protein 1): Frem1<bat>/Frem1<bat> PMID:15345741; Frem1<heb>/Frem1<heb>
- Fgfr1 (fibroblast growth factor receptor 1): Fgfr1<tm10.1Sor>/Fgfr1<tm10.1Sor> PMID:26341559
- Frem2 (Fras1 related extracellular matrix protein 2): Frem2<Gt(KST252)Byg>/Frem2<my-Ucl> PMID:15838507; Frem2<my>/Frem2<my>; Frem2<my>/Frem2<my> PMID:16880404
- Grip1 (glutamate receptor interacting protein 1): Grip1<eb>/Grip1<eb>
- Fras1 (Fraser extracellular matrix complex subunit 1): Fras1<bl>/Fras1<bl>; Fras1<bfb>/Fras1<bfb> PMID:23469164; Fras1<bfb>/Fras1<bfb> PMID:24143185
- Gli3 (GLI-Kruppel family member GLI3): Gli3<Xt-3H>/Gli3<Xt-3H> PMID:5806166
- Alg10 (ALG10 alpha-1,2-glucosyltransferase): Alg10b<tm1.1(KOMP)Vlcg>/Alg10b<tm1.1(KOMP)Vlcg>

Phenotype: bleb
presence of a blister-like, nearly hemispherical structure filled with air, serous fluid or blood
Identifier: MP:0008854
Synonyms: bulla
Parent terms: is a abnormal skin appearance
